Gene list: PI(20:3(5Z,8Z,11Z)/20:3(5Z,8Z,11Z))
Species: Homo sapiens
Database: Harmonizome dataset HMDB Metabolites of Enzymes
Link: http://www.hmdb.ca/metabolites/HMDB09884
Set type: metabolite
Association: protein-metabolite associations by manual literature curation
Measurement: association by literature curation

Genes (80):
PIGX, ATP8A1, PLCG2, ATP8B3, PTDSS1, ATP10D, PLCB3, PIGY, CAVIN2, PIGV, PIK3C3, ASAP1, ATP8B1, PIGL, ATP8B4, PLCXD3, PITPNM2, PLCB2, PIGU, PITPNM1, PLCZ1, PIGW, PISD, PLCG1, PLSCR1,
PIGG, INPP5D, PIGO, PLSCR5, PLCE1, PLCD1, PIK3CB, PLSCR4, PIGC, PIGM, PLSCR2, PLA1A, PLCB1, ATP11B, TPTE2, ATP10A, ATP9A, PLCD4, PLTP, PLCXD2, PIGN, PIGA, PIGS, PTEN, PLSCR3,
PITPNM3, PLCH1, ATP11A, PLCB4, PLCD3, ATP8B2, PIGH, PLCXD1, PITPNA, PIK3CG, PIGT, ATP10B, PIK3CD, ATP11C, PITPNB, ATP8A2, PIGZ, PIP4P1, PITPNC1, PIGB, PLEKHA8, ACAP1, PIGQ, PLCH2, PIGF,
PREX1, PTDSS2, PIK3CA, INPPL1, PIP4P2
